# PMC5684533-mmc2.docx-0-ABL2 ABL2

Organism: Homo sapiens
Source: Enrichr library Rummagene kinases
Set type: gene sets mined from supplementary tables of open-access papers
Resource: https://rummagene.com/

Genes (43):
- APOBEC3B (apolipoprotein B mRNA editing enzyme catalytic subunit 3B)
- APOBEC3D (apolipoprotein B mRNA editing enzyme catalytic subunit 3D)
- APOBEC3F (apolipoprotein B mRNA editing enzyme catalytic subunit 3F)
- APOBEC3G (apolipoprotein B mRNA editing enzyme catalytic subunit 3G)
- APOBEC3H (apolipoprotein B mRNA editing enzyme catalytic subunit 3H)
- ATRX (ATRX chromatin remodeler)
- BCL2A1 (BCL2 related protein A1)
- BRCA2 (BRCA2 DNA repair associated)
- CASP8 (caspase 8)
- CDC73 (cell division cycle 73)
- CDKN2A (cyclin dependent kinase inhibitor 2A)
- CHUK (component of inhibitor of nuclear factor kappa B kinase complex)
- CUL4A (cullin 4A)
- DOT1L (DOT1 like histone lysine methyltransferase)
- EPHB6 (EPH receptor B6)
- ETV6 (ETS variant transcription factor 6)
- FANCF (FA complementation group F)
- FGF19 (fibroblast growth factor 19)
- FLT1 (fms related receptor tyrosine kinase 1)
- GNA11 (G protein subunit alpha 11)
- H3C13 (H3 clustered histone 13)
- H3C14 (H3 clustered histone 14)
- H3C15 (H3 clustered histone 15)
- IGF2R (insulin like growth factor 2 receptor)
- JAK1 (Janus kinase 1)
- KIT (KIT proto-oncogene, receptor tyrosine kinase)
- MAP2K1 (mitogen-activated protein kinase kinase 1)
- MEN1 (menin 1)
- MSH6 (mutS homolog 6)
- NF2 (NF2, moesin-ezrin-radixin like (MERLIN) tumor suppressor)
- NRAS (NRAS proto-oncogene, GTPase)
- NSD3 (nuclear receptor binding SET domain protein 3)
- PARP2 (poly(ADP-ribose) polymerase 2)
- PHLPP2 (PH domain and leucine rich repeat protein phosphatase 2)
- PPP2R1A (protein phosphatase 2 scaffold subunit Aalpha)
- PTPRD (protein tyrosine phosphatase receptor type D)
- RAD54L (RAD54 like)
- ROS1 (ROS proto-oncogene 1, receptor tyrosine kinase)
- SF3B1 (splicing factor 3b subunit 1)
- SMARCB1 (SWI/SNF related BAF chromatin remodeling complex subunit B1)
- SRSF1 (serine and arginine rich splicing factor 1)
- TET2 (tet methylcytosine dioxygenase 2)
- TP53 (tumor protein p53)

Study: PMC5684533
